protein deglycase activity
Mus musculus, Gene Ontology annotations

Catalysis of the removal of a sugar or dicarbonyl from a glycated L-arginine, L-lysine or L-cysteine residue within proteins that have been attacked and modified by glyoxal or 2-oxopropanal.

Identifier: GO:0036524
Synonyms: glyoxylase III
Parent terms: is a hydrolase activity, acting on carbon-nitrogen (but not peptide) bonds, in linear amides; is a catalytic activity, acting on a protein
Aspect: molecular function
Evidence codes: ISO sequence orthology; ISS sequence or structural similarity

Genes annotated directly (1):
- Park7 (Parkinson disease (autosomal recessive, early onset) 7): enables, ISS; ISO

Shown not to apply (1):
- Park7 : enables, ISS
